PD243282
Homo sapiens, Probes & Drugs

Targets (5):
- APOBEC3G (apolipoprotein B mRNA editing enzyme catalytic subunit 3G): biochemical pActivity 5.58
- DYRK1A (dual specificity tyrosine phosphorylation regulated kinase 1A): biochemical pActivity 5.22
- FBXO3 (F-box protein 3): biochemical pActivity 4.85
- GAA (alpha glucosidase): biochemical pActivity 4.85
- PLK1 (polo like kinase 1): biochemical pActivity 5.88; cellular pActivity 5.88
